# ZHX2 (zinc fingers and homeoboxes 2) (part 3 of 5)

Organism: Homo sapiens
Source: GTRD 20.06
Method: at least one ChIP-seq meta-cluster of the factor in the promoter, -1000 to +100 bp from the transcription start site

Bound genes, continued:
HAS1, COL7A1, EIF1B, ANO10, ENSG00000229020, SREK1, ERI2, CHRNA4, BTBD1, PEAK1, EDRF1, DCLRE1A, HMGA2, ATP5MJ, MAP2K3, DHH-AS1, RALGAPA1, TCF19, TAF3, PLEKHA3, ENSG00000267858, COQ7-DT, DROSHA, NFKBIZ, SLC16A1,
ESRRA, FTH1, SRP9, RAD54L, ANKRD65, GAS2L3, RGS9, ZRANB3, GIPC2, AL162591.2, ENSG00000227775, AL391421.1, IQCB1, IGFBPL1, RNU11, MICU1, PSMD12, ARSB, TM4SF19, CILP2, LINC02843, RPSAP31, LACTB, ENSG00000167774, RELA,
RAVER1, COPS8-DT, TPM3, RRP1, PIAS4, NSRP1, IREB2, RNVU1-27, CCZ1B, NMNAT3, CHTF18, PDZD9, PARG, STYXL1, CTBP2, UFD1, ATAD3A, ZNF383, BCAN-AS2, LINC00452, B9D1, USP46, ENSG00000239500, ENSG00000260404, SIDT2,
LAMTOR1, PRM3, UNC80, GOLGA7, SIK3, ARVCF, EPIC1, ENSG00000213946, NSD2, FERRY3, ENSG00000272916, ALG10B, KDM4C, MON1A, ENSG00000254699, CABLES1, NDUFA6-DT, LEKR1, ENSG00000277119, MIR587, AC005225.2, FTSJ1, MAP7D2, AC068985.1, AMER3,
KYAT1, ENSG00000258881, CIMAP1B, ZNF471, GIPR, ALPL, MSH4, TMEM216, PRKRA, LRRC51, NT5DC1, SEMA3B, AUNIP, CCDC66, PPRC1, ATP2A1-AS1, DCUN1D1, SUFU, KDM7A, TSC22D1-AS1, CD276, RADIL, ACTR5, PLAT, SEZ6,
GUCD1, DNAAF19, AL392046.1, VOPP1, WDR20, PIGB, NUP205, ENSG00000283528, IGFBP6, MAGEF1, SERTAD2, CFAP45, ZNF627, AC093459.1, ITGA7, CIRSR, PSMG3-AS1, TRMT10B, RNU6-193P, SNORA16A, RNF214, ENSG00000250727, SEPTIN7P13, ENSG00000280717, SLC25A26,
AF111167.1, IP6K2, ULBP1, ENSG00000268797, HSD17B7P2, NPY1R, IFI27L2, COX10, NRM, NR1H2, TMEM260, RBL1, CYBC1, DCAF15, LATS1, ENSG00000204060, ENSG00000232298, EZH2, LYPD5, ENSG00000239569, KIAA2013, ST7L, KANSL1, EMG1-1, LMBRD1,
KMO, ARFGAP2, C19orf53, C8orf33, MIR4787, DOK4, SNORD48, P2RX5, RSPH3, ENSG00000274605, TBC1D9B, CSE1L, SMO, CDC23, ATP6V0D1-DT, JDP2, BTBD7, CDIP1, ENSG00000214867, AKT1S1, RAD21L1, MEIS1, SRSF9, LYPLA2, RPN1,
DTL, RPL36, FAM13B, CCAR2, ZDHHC20, SPSB1, OFD1, SLC38A4-AS1, CLDND1-AS1, ZNRF1, CIB2, RPS15A, ENSG00000234629, SCAMP4, TUSC2, KLHL17, POLD1, TUBB2B, DHRS7, DAPK1, CLINT1, FBXO34-AS1, IGKC, SCAMP1-AS1, SEMA3G,
WDR35, MIR4322, GPR85, USP30, ENSG00000204434, ENSG00000248161, ZNF433-AS1, LRRC37A3, ZNF852, CDC42BPB, ENSG00000227634, ENSG00000224167, NDUFA13, PPIB, GNG7, HIST2H2AA3, CGRRF1, CMTM3, RPL35A, HCG27, FASN, GPR156, GTPBP3, PXK, TMEM131,
HGD, RANBP3-DT, DCTN2, BASP1-AS1, CIAO3, ABHD4, CCDC174, COQ7, ZNF212, PPP3CB-AS1, SLC71A3P, TCF12, G3BP2, BAHD1, EBF4, KCNS2, ENSG00000277602, ZNF529, ENSG00000272894, RAB37, FLNB, HERPUD2-AS1, CCDC148, TRIM50, ENSG00000279369,
ANKRD11-AS2, TMEM14B-DT, FOXN3, TTLL4, DFFA, ENSG00000168852, HERC5, MPRIP, PLSCR4, EIF2D, SNX30-DT, CORO1B, USE1, TTLL11, ANKRD16, ENSG00000279799, POLR2C, SYNJ1, VPS37A, PAXBP1, TAF5, ATG7, RPS6KB2, ENSG00000280904, RNF115,
YWHAG, AC011466.1, ENSG00000262481, PHTF2, SLC9D1, EIF2AK4, STK17A, AC023906.3, CCZ1, SKOR1, NHERF2, LINC00665, QRSL1, LOC124902769, MAP2, CROCC, SEC16A, JAG2, LSM12, ENSG00000261259, GFER, AC023509.3, GTF2F1, NKRF, LOC124903750,
SCLY, KCNK12, LBHD1, MAK16, PLEKHH1, UCKL1, SIRT3, GAS2L1, ZNF764, C15orf40, SNRPD1, CCT6P3, NEK2, ENSG00000232848, CFAP46, FAM13A, NKAPD1, ZNF511, SAV1, ORMDL1, ENSG00000265257, RGL1, NOLC1, IQANK1, CD34,
REL, ENSG00000172974, UBQLN4, PPP1CB, NOP53, DET1, TRIM44, MIATNB, TIPRL, LRRC37B, ENSG00000267188, SNORD118, TP53I11, KLHL12, COPRS, SLC6A20, AP4S1, NDUFB9, AC092068.1, ENSG00000260702, ZNF146, CDCA3, ENSG00000278952, ZNF514, LOC101927018,
COG1, SPRY4, ENSG00000272525, LRRC27, PUF60, TACC1, VSIG10L, SARS2, SLC37A1, RSPRY1, HEBP1, CLTCL1, ATP6AP1, WDR25, DEGS2, LOC101926907, MIR4747, METTL14-DT, LOC101928965, GAD1, RPS9, RNF32, GTF2H4, CCDC102B, KDELR1,
HILPDA, LARGE1-AS1, WASHC2FP, CDH1, TRIB1, SDAD1, SCP2, LMBR1, FBXO34, RTN4, DYNLT1, ENSG00000172014, ALG1L10P, RNU1-2, HMGN3, MAGOH, RPP14, PPP1R8, CMC4, TMEM175, CD99L2, ENTR1, CLASP1, NUDT17, AC005632.3,
ADCK5, AC067930.1, FARS2-AS2, COX6A1, ENSG00000238045, LRCH3, FAM204A, MIR4289, RAB11FIP3, LOC105372710, UBE2G2, PDE8B, RNF114, SYN1, SLC9B2, PLEKHD1, ZNF813, GGT7, BAZ1B, PPM1K, Z69706.1, EGFL8, PDE2A, ZNF791, SYCE2,
RNA5S6, KNL1, ASPA, ENSG00000219993, TMT1B, ASAP3, NICN1, RPP21, ENSG00000236514, FAM193B, RNF111, ENSG00000198211, CAV2, RIMS2, FEM1A, AC009126.1, DTX3, CD300LG, NPC2, C1QL3, HDAC5, ENSG00000279320, IFT74, ERCC6L2-AS1, TRAPPC10,
SNCA, PCDHGA11, ZNF8-ERVK3-1, LINC01623, SUGT1P1, TGOLN2, ENSG00000213160, FAM174C, VCF2, TRIM41, GMNC, NBEA, PMP22, MINDY4, IKBKB-DT, ENSG00000262302, CCSER2, CKB, SLC25A37, KIF4A, ARHGAP28, ZNF189, SREBF1, ENSG00000232185, CCDC25,
HM13, TCERG1, DAP-DT, ENSG00000268400, STK10, PSME3IP1, SERINC5, FGFR1, LRRC32, HSD11B2, CCDC194, UBASH3B, ACER2, ZEB1-AS1, ATP5MC2, ZBTB43, ARHGAP22, FBXW9, CEP250, CBR1, AL121820.2, NDE1, YPEL3, TM7SF2, SYS1,
TTC21B, ANKRD7, AC005625.1, KLF11, ENSG00000264488, STEAP3, NBAS, COL9A3, AQR, PAX8-AS1, FBXL19-AS1, MTMR7, TXNRD2, HSPB8-AS1, PIK3IP1, MAFK, SUCLG2, COL11A2, ATP5MC1, ENSG00000270598, AP1G1, IL20, COQ4, BET1L, RAD17,
ACYP2, AL022313.2, PDAP1, SNHG26, AC005540.1, CLNS1A, LINC00964, PIGX, GSK3B, AC087392.5, DCLK3, SLEAR, LINC03014, CDV3, HMSD, CHMP2B, ENSG00000236200, GPR63, RUVBL1-AS1, GREB1L-DT, MED13L, LINC02366, ZNF500, IMPACT, LGALSL,
TFPI2, CYP39A1, AOPEP, LSM10, ENSG00000273796, ENSG00000267335, ZNF397, DERL1, RFXAP, SP5, KIFBP, CRYGC, SMIM12, ELAC2, TAPT1, TTC23L-AS1, NXN, DCUN1D3, CFAP300, TOPORS, CPLANE1, PMAIP1, VMA12, ENSG00000228201, SDHB,
R3HCC1L, TMEM232, ENSG00000271741, ANK2, RAD51B, PNPO, LCN12, PMS2P3, L3HYPDH, DDX51, PIM1, STAT5A, NFYA, AMN1-AS1, PIGK, CATSPERE, LMNTD2, LINC02542, ZGRF1, TSNARE1, HCN3, DHX40, PCF11, PIGG, ENSG00000271918,
MAD2L2, SOWAHC, ENSG00000269303, SPART-AS1, MIR5091, AL359710.1, DNPEP-AS1, BARD1, CRAMP1, CT62, FBLN7, HIVEP3, ENSG00000245904, ZNF286B, ENSG00000250264, SCN3B, SLC4A1AP, TECPR2, RPL12P49, ADAMTS6, ENSG00000250562, YTHDF3, HARS2, SKAP2, TAF8,
AC080078.1, SF3B6, RNVU1-14, CENPM, ENSG00000275294, TMED2, IL18R1, ZGPAT, ENSG00000237786, NOS3, GARIN5A, FAR2-AS1, CRYZ, LINC02875, SNX5, MAPK8IP3, DPY19L2, SHISA4, ENSG00000226912, VPS4B, SSR2, GTF2I, ENSG00000223528, HNF4G, ENSG00000259054,
ZBTB14, VPS4A, GLRX2, DMRT3, RPS27A, PRR3, CCDC186, STRADB, ZNF549, CLDN16, LOC400622, AC013356.3, PLEKHA8, AL022724.2, THBS4-AS1, TSNAX-DT, MLPH, ATP2A3, PHF11, KCNIP1, UTP20, AC025766.1, TMEM127, DAGLB, PSPC1,
GNAO1, CRTAC1, CISH, ENSG00000236867, ACADS, HRCT1, SGCB, FAM8A1, LOC101929270, C1QTNF1, RPL34-DT, RPS17, UCHL5, NID1, EFCAB5, ALDH3B1, LOH12CR2, ENSG00000226330, ENSG00000229931, LRRC8E, TWSG1, ZBED8L, MTHFSD, SLC25A51, AC008667.4,
ACAP3, ZFP90, CCDC157, KLHL36, MAPK7, NUP210L, AKAP1, AP003068.1, UTRN, ENSG00000259066, KLC1, MTF1, Z99774.1, DNAJC8, SP1, CCDC28A, NAB2, SDHA, ETV2, BX323046.1, RNF10, STMND1, MGC16275, HRH1, EIF3J-DT,
ENSG00000277427, GNAS-AS1, SETD6, ERCC3, RPS28P5, LIPA, PDHX, COMMD4, TMEM198B, CCDC80, MAP3K8, METAP1, UVRAG, CCER2, MRPS17, ZNF790, MIPEPP3, TSEN15, SDHAF3, ENSG00000139323, TXNDC15, LRRC4, MBLAC2, ENSG00000271578, KTI12,
DNAH14, ENSG00000277524, ENSG00000230024, AC025048.1, PSME3, ABHD16A, FAM168A, HLA-V, GDPD3, ENSG00000156273, WASHC4, CRIP2, GUSBP11, SLC9B1, ENSG00000250634, LRRC14, HUWE1, PCYOX1L, OR10J6P, TIMM9, DENND2B, PNCK, POT1, PRKCE, CPQ,
OSTM1, CLDN11, SDHAP2, PPP2R5A, PSMG4, LINC00471, GLRX, AC087749.2, KDM2A, RARS1, VAV3, LAYN, GALNT9, ADGRG7, FUNDC2, POMP, ENSG00000263293, OPA1, ADPRHL1, IRX4-DT, ENSG00000223635, DIS3L2, NRF1, HLA-DMA, NEK4,
SYAP1, CARMIL2, IFT52, NUP160, ENSG00000247570, ENSG00000215154, LOC101928093, ATG9B, POLE2, SATB2, SUSD4, SOD2, DNAJC2, ZNF721, H4C5, ZNF511-PRAP1, COPS7A, ENSG00000280365, LRFN4, CYB561, C2CD3, PTPN9, HMGA1, ENSG00000214826, SPATA6L,
CBLL1-AS1, AKR1B15, HECW1, CWH43, ZDHHC17, ANKRD34C-AS1, ENSG00000242759, TXNIP, ARFIP2, KIF18A, TMEM80, NBPF25P, SEC13, LINC00863, RBBP8NL, LRFN3, DPYSL2, WNK4, AC006064.1, VARS2, ZNF136, AC004895.1, RNASEH2B, KANK2, UBE2J1,
RHOT1, WDR75, ENSG00000277444, AAGAB, ACTN1, UBL3, PRH1, POGLUT1, TMC6, ERMAP, CDHR2, HSD17B12, FST, RGS2, LSM7, IMMP1L, ENSG00000258773, AL513523.3, NEK1, AC074194.1, SLC25A16, ELOVL5, CYREN, KATNA1, ENSG00000270316,
LYPLAL1-DT, DTYMK, NSUN3, ENSG00000267852, ADGRG3, PRRC2B, DNAJC1, FHIP1B, ZNF630, OXSM, TIPARP, TSPAN13, ENSG00000259498, ACTB, HTR7P1, CUX1, MARCHF6, SLC60A2-DT, SMYD5, PRSS56, CTNNA2, TCP11L1, KIF27, ENSG00000260526, PIP4K2B,
ZSCAN30, CCNO, RN7SKP114, NDUFS8, TRAPPC13, AFMID, NDUFB8, ILDR2, DDX18, LOC124900316, C4orf36, RFX2, CHST11, RMC1, RPL21, MAP3K7CL, LRRC56, RALGAPA1P1, TRDMT1, PRKACA, GET3, RUSC2, PACSIN1, HELLS, ENC1,
HINT3, LOC107986277, HOXC4, SERPINF1, VCAN, ANAPC10, RBM12, MRPS24, RAB5C, SLC4A2, AP004609.1, ZCCHC9, TK1, BACH2, TINF2, ENSG00000259738, ENSG00000198106, LMTK1, ARMC9, AC021594.2, MED30, LIPT1, FBXL18, RP9, MEI1,
MIR150, TSC22D2, C2CD2, AL160408.2, NME1, AFAP1L2, GMFB, LINC02482, NHEJ1, PTPRO, HNRNPU, PIGV, DDRGK1, HGS, ZNF789, FCF1, ENSG00000196295, PPP2R2A, ANKRD55-AS1, MAP3K1, CPNE5, ASXL2, EPHB1, PCYT1A, NANOS1,
EID2B, HYAL3, ADGRF4, PMEPA1, ROBO3, LONP2, ABHD14A, ELK3, BBIP1, CRLF1, MZT2B, POLR2K, ZDHHC7, LDHBP1, NUDT5, ENSG00000254483, CFI, UFSP2, MIR3143, KLRD1, ZNF23, ODAD2, UBE2F, TRIM36, SWSAP1,
PRR7, NUDT2, EIF4E, SYT1, MCTP1, PCBD2, LNPK, PANX2, SEC14L2, SLC25A32, SGO1, ENSG00000254678, ENSG00000280214, SLC22A11, ADCY6, DNAJC25, LOC105373418, LRRC58, RPIA, PIK3C2A, ERI3, RBFOX2, MRPL19, MIR3659HG, ENSG00000283156,
YBEY, LINC00254, ENSG00000184414, RNF6, ENSG00000270069, POLI, ENSG00000273184, TSPAN3, ENSG00000217643, PLIN2, MIR6795, DCLRE1C, CEP128, ENSG00000204894, ENSG00000272195, CBX8, HMGCS1, MPC2, ENSG00000228327, SHOC1, ST14, ENSG00000262304, ENSG00000272192, PACRGL, ENSG00000261067,
CLN6, ARMCX1, CFAP57, ZDHHC3, WDR5B, NCBP2, RSL24D1, DDX55, ENSG00000279698, CBX3, MAP7D3, TMEM145, FBXO2, ZNF638, TMEM8B, PRPF40B, EFCAB6-DT, AC118553.1, NCK1-DT, PGBD1, MIR4435-2, ENSG00000181135, AC096649.1, LTO1, SAT2,
RBPMS, ADAMTSL5, DDX19B, PHF7, MAGI1-IT1, PRKCSH, LOC646012, ANKRD13C, YPEL4, FMNL1, CCDC126, MRPL34, MAPK15, SSBP4, MAP3K10, JPX, XPO5, NSD3, ISL1-DT, AP3B2, MIR1293, AP2A1, H4C12, PPP1R13B, EPN1,
PTOV1-AS1, ENSG00000273331, SHC4, EFNB1, LEPROTL1, ENSG00000274167, FAM86GP, AC135050.3, SF3A1, TEKT2, SPATA4, MRPL42, COX7A2, RMRP, LOC730098, KBTBD7, TCTN3, KIF1C, AP1AR, AC122683.1, ULBP2, HPN, VIRMA, AL355472.2, DIAPH1,
PHF6, ANP32A, RGS12, PANX1, SGO2, Y_RNA, LEP, ENSG00000258777, ECH1, NMD3, ENSG00000226386, CPAMD8, AIRIM, SLC4A8, PTPRA, RHOQ, BHLHE40, TPM1, LCA5L, AJ003147.1, PCNP, IRS2, MINDY3, RALYL, CPEB4,
FAM234A, TCIRG1, LSM14A, ENSG00000266202, TMTC3, DAD1, C2orf68, ERF, REEP6, AC100791.1, RUSF1, IRAK1, ANO8, YTHDC1, PCK1, CACYBP, ICMT, ARL14EP, H2BC18, FBXW11, SNHG25, H2BC6, CDC40, ATAD1, MAP4,
CBR4, NSL1, ENSG00000276784, MRPL46, HOXA-AS3, KCNQ4, LOC105371240, SH3BGR, NTMT1, SORCS2, CAPN10, RASGRP3, DLG5, B4GALT2, ENSG00000269921, CASP9, LPAR2, RNF220, ARL6IP1, AMD1, PDZPH1P, SIK2, OSER1-DT, COL5A1, CAPN14,
RBM14-RBM4, APOL2, ENSG00000233797, TBC1D17, POLR3F, N4BP3, ENSG00000223478, GXYLT1, TJP3, LINC01414, EEIG2, NUP98, TDH-AS1, ENSG00000250770, MIR760, ADGRL1-AS1, FXYD2, SENP1, RIF1, ATF3, TDP2, BICD2, CAPG, WDR70, AKT2,
PDGFD, GPR19, LOC124904890, ENSG00000259195, RNASEK, Z92544.2, SOS2, PNRC1, NBPF9, ENSG00000251569, RASIP1, DEDD2, ALG1, CNTNAP5-DT, ENSG00000224540, LOC124904411, COX7A2L, AL357078.1, EPB41L1, TRAPPC1, ENSG00000243479, ADNP2, C1orf220, LINC01111, TMED10,
FARP1, NAPG, CDH18-AS1, CCDC9, LOC105370792, ENSG00000224043, VIPR2, CCDC127, EIF5, CAMK2N1, INPP5A, MAP1B, SIRT1, ZNF582, LIPH, ZNF426, KIF17, ANGPTL6, COMT, LINC01145, REEP5, MKNK1, PABIR1, NUDT16, MIR4733,
ENSG00000254638, ENSG00000258017, ARRB1, SNORD12C, AC114956.3, MAPK9, LINC02615, EPO, CCDC163, PNO1, USF1, CCT2, AC005342.1, RUVBL2, ENSG00000259088, EPM2AIP1, UBAC2, TGS1, NEAT1, LAMP1, FGF19, MAJIN, B3GALT4, TRIM28, MIR99AHG,
ANKS1A, USP47, ENSG00000230165, ENSG00000004866, ANKRD53, HUS1, PRDX1, TMSB4X, STRA6, SPDYA, CHAC1, TMEM94, DOP1A, TMEM187, CLBA1, ENSG00000105889, AHCY, TMEM186, RPS25, CEP70, ENSG00000224647, AC130343.2, ENSG00000271853, HOXA6, PDE11A,
AC008572.1, PRELID1, DNAJC9-AS1, PTGFR, HDAC2, MED23, ENSG00000234695, MIR5696, NCSTN, ZNF292, SOCS3, ALS2CL, LINC02932, SHROOM1, ACAP1, FGF13, TM9SF1, SNHG5, SNORD93, COMMD1, CSTF2T, ENSG00000280367, BICRA, STARD10, NUP42,
MRPL55, TMEM67, PRKCH, SBF1, MED14, TMEM138, SEM1, LOC100505985, C19orf44, PRR13, ASXL1, DHRS4L1, NEIL2, C18orf32, RPF2, SHCBP1, PLEKHB2, ZFP1, BAG4, MAPT-IT1, AAAS, TAMALIN, STK31, RAB39A, MROH5,
GLUD1P2, ANKRD18B, POLR3B, COX4I1, AL355075.4, ENSG00000258527, ENSG00000254979, LINC01436, FBH1, GMPR2, QDPR, TRAPPC2, ENSG00000206828, GRSF1, GATA6, TYSND1, KAT6A, IL12B, PROS1, COBLL1, PPP1R18, IFT122, DYNC1LI2, PDCD7, TMEM33,
CCDC82, CMC1, PWP1, CPAP, POP7, AP004609.3, ENTPD1-AS1, AC005486.1, CHKB-DT, GAR1, TOE1, GEMIN7, CD55, KBTBD6, TGILR, PLIN1, SENP3, RPL23AP82, ATG10, RSBN1L, HK2-DT, BBS9, DNAJC24, STAG3L5P, SNU13,
ENSG00000239523, RAB11FIP4, MYO1B, ESCO1, CARHSP1, AP005901.2, SEC24B-AS1, NEMP1, TUBA1A, ZNF324B, SPATS2, RER1, PIP5KL1, ENSG00000272692, AC108751.4, IDS, LOC124904686, MAP2K5, THBS3, NDUFS3, AC009163.7, TMEM130, PXN, DLL1, FSAF1,
LINC00940, RPP25L, DNAJC10, RCC1, WDR76, NACC1, MSANTD2, DEPP1, RPL23AP7, LOC105372295, TAF2, SHOX2, ZNF19, MAP2K1, PDLIM2, HMOX2, ATP2C1, MYNN, TMEM220-AS1, ENSG00000256030, HOXA9, LZTFL1, ZNF141, RFC1, TBX18,
LERFS, ERAL1, ZNF57, MED28-DT, FANK1-AS1, AKR1E2, SNHG28, SYNPO2, RND3, HPS5, PRPF6, ZFYVE1, MIR301B, FGFR4, PTCD1, HLF, TIMP1, RIOX2, ENSG00000254027, ZNF83, RTRAF, SETMAR, AGMAT, MED9, NDUFC1,
TPD52L2, CHURC1-FNTB, PHC1, LINC00847, LINC00574, AC080013.5, PTPN5, MAPRE2, PSMG2, SNRPF-DT, OBSL1, PPARGC1A, MIR6828, ATP10D, PHF5A, PAGR1, CT66, MORC2, MAN2B1, TLK1, SMIM19, SPTBN5, LOC101929536, SLC25A42, FAM241B,
SLC25A3, ENSG00000255270, SLC12A2-DT, DIO3OS, IRAK4, REPIN1-AS1, ZSCAN1, LOC124900414, NUCB2, DCAF6, ENSG00000226193, AC020922.4, BMS1P4-AGAP5, ENSG00000260900, PHF21B, MAPK1, GTPBP8, ST6GALNAC4, SUPT16H, AC008897.2, AC008764.5, TDG, ZNF426-DT, EXOC1, IQGAP1,
KPNB1-DT, MDH2, ENSG00000255835, LOC124903031, PYGO2, UTP23, ADM, AC092117.1, ODR4, PCDHGB7, CUL9, MIR2113HG, GGCTP1, ENSG00000267519, OAS3, PHLDB2, HOXA1, CHORDC1, SH3RF2, NAPA, RCOR1, AASS, DLG1-AS1, SMAD9, ENSG00000253330,
GRID1, RCAN2-DT, TMEM271, ENSG00000268729, NACC2, GON7, UEVLD, ODAPH, NR3C1, RNU6-1196P, MIR3928, SLC61A1, PMS2P4, GGA2, RNVU1-21, SH3TC2-DT, YEATS2, TIMM44, R3HDM2-DT, PSMB5, SLC41A3-AS1, ENSG00000233352, DNAI7, AC005586.2, PDGFC,
SMYD3, FAM171A1, DZIP3, CRNKL1, LOC101929566, ASH1L, PCCB, CRYZL1, AL445237.1, TRIO, SPATA22, ENSG00000258665, PTPMT1, NDST2, KEAP1, PSMB6, KPNA5, FIZ1, MIR4673, IMMT, MAST4, AC009487.3, RAC1, ENSG00000253799, ENSG00000258957,
ABHD10, SVBP, TMEM41A, EXTL3, PRAF2, PLXND1, AMDHD2, LOC124903852, NOL10, AXDND1, SHC1, NAPEPLD, ITCH, ADCK1, CHSY1, ENSG00000256646, NBDY, FCSK, NCOA7, ENSG00000248993, C1orf159, HLA-A, CCNC, ABCB1, JPT1,
CAP1P2, SLC25A6, Vault-3, HCN1, SPCS2, MKKS, ENSG00000279164, SIPA1L1, ACYP1, RGS22, NCAM2, GDF9, ID2-AS1, NDRG2, RPL17-C18orf32, AC091133.3, C1QTNF12, PPWD1, TGFA, RMND5B, PRDM1, NEDD1, TSPYL1, SRC, DUS2,
ENSG00000235237, PHETA2, PRKD2, SVIL, MFHAS1, C1orf174, TKT, EIF3G, RN7SL454P, UBN1, ROCK2, MIR3190, ACOX2, PLK1, UBTD1, TPT1, PSMB3, PTCHD1, AP001107.2, ENSG00000267598, ENSG00000250222, ATP11A, UNC45A, RNASEK-C17orf49, PFN4,
TEX30, RFESD, YDJC, ABL2, ENSG00000237753, RHOT2, DHX38, SLC7A6OS, ARIH1, BEST3, PRDM4, EHBP1, HIRA, MTUS1-DT, ATOSB, MCRIP2, TMEM234, MRPS7, NSMCE1, BNIP3L, MED15, CTNNA1, PLPP7, ALKBH3, TBC1D8B,
DGKQ, NCS1, TBK1, ENSG00000265015, RPL31, NUDCD2, ENSG00000280734, AC079949.1, AC083843.2, PEX3, RPS15AP29, GRM2, ZSCAN9, GAPDHS, SCARF2, TMEM267, PAPOLA, RPS7, DIAPH3, SOD1, CKMT2-AS1, ENSG00000179967, NUP188, TSC22D3, RNU6-365P,
SET, HECTD4, MIR4638, NDUFS1, BANP, APC, AC211476.2, RCE1, MBD5, ZNF621, CERK, CA9, ZDHHC13, ACVRL1, CSNK1G1, ENSG00000116957, ENSG00000283269, ENSG00000270761, LAMC3, SYNE4, EPN2, SPAG7, ATP5ME, LINC01607, KCNQ1,
ZMYND11, NPHS1, FUS, CEP76, KHDC1, PIK3CD, ENSG00000145979, ENSG00000269514, ENSG00000226472, LMLN, MCL1, TMEM106C, PRXL2B, LINC02831, GSTA4, TICAM1, PCSK4, GPATCH4, VAMP4, ST3GAL3, MAP1A, ENSG00000272269, ENSG00000215067, NPHP1, FGF7,
HAUS7, ZNF613, CAPN10-DT, ANKRD62, C5orf52, FOSL2-AS1, LINC00327, ENSG00000258989, DRC11, ENSG00000255507, PLA2G6, RBM38, ENSG00000173366, ENSG00000224361, ENSG00000270839, LOC124904917, NDUFA9P1, PCIF1, BDNF-AS, AC084082.1, RNASEH2A, ENSG00000261832, ENSG00000253852, KCTD10, RAP1GAP2,
PSD, PTPRS, CDK5RAP3, BHLHA9, KHSRP, GGNBP2, SLC40A1, ENSG00000218976, CHMP4B, LIN7A, LUARIS, NCR3LG1, MBD1, TSSK6, GRM8, PAFAH1B2, BGLAP, MPV17L, CIAO2B, BORCS8, EXOC6B, LOC124904478, ENSG00000267173, HP1BP3, B4GAT1,
DCP1B, ABHD14B, CDCA4, GLA, HORMAD1, ZFP14, FNTB, MRPS31, SYT17, UNC119B, ZNF445, NSUN7, SLC41A3, AC018553.1, ADAMTS17, ADAT1, ZNF350, TMEM147, ADAM22, ZNF575, ENSG00000279605, MN1, RNA5SP174, AQP6, MARCHF4,
ZNF696, VPS52, STK40, SPIRE2, RPL14, CACNG2, FRS2, TMEM170A, SLC25A53, KIAA1191, MBIP, MRPL10, RNASEH1-DT, MED19, ERGIC1, FBXO10, CSTF3-DT, MIR4285, ZNF892, SUGT1, OTUD4, BUD13-DT, WDFY1, AC007563.2, CDK5,
PCED1B-AS1, ST7-OT4, GATAD2A, SLC19A1, GFOD1, KCNH1, RGS5, DIS3L, ENSG00000249846, R3HDM1, AC004869.2, LINC02324, ZCCHC4, ENSG00000261147, ZBBX, GSTO2, C12orf56, GPI, ATG16L2, LSP1, MMP24OS, RNVU1-15, AC007029.1, CKAP2, AC025031.4,
RNF123, STARD13, FBXO16, NTSR1, GSE1, ANGPTL2, ENSG00000248235, AGO3, RMND5A, CENPT, ENSG00000227671, HBM, SLC46A3, PEX11B, SMPD4, RASSF8, PSMC3IP, NDUFB1, COPS9, SDC3, MAPK8IP1, PROSER2, LINC01844, NDUFB5, SKI,
RPSA, MCEE, APBB2, ENSG00000279539, STPG2, RPS6KA4, DYNC2LI1, LYL1, DLD, OSER1, NUCB1, BCL6B, ZFAND5, SNAPC3, SLC12A8, MAST3, ENSG00000268858, HNRNPR, SMARCAD1, FAM88B, MAML2, LNPEP, HUNK, ENSG00000242267, BRWD1,
DHRS11, JARID2, GBX1, TMEM126A, ANKRA2, FERMT2, ZMAT5, PREPL, KTN1, DNM1, SNORA21, ZSCAN20, SCAF11, GPBP1L1, STPG4, GNE, CASC2, GNB1, ENSG00000272524, LINC01140, ENSG00000224616, BECN1, N4BP1, HIKESHI, ENSG00000226553,
DLX2, DOT1L, MINCR, NSMCE2, DENND4B, LEPR, APP-DT, BCL2L11, ZSCAN10, MICB, KIAA1217, SETD9, ENSG00000272869, KCNQ2, TMBIM6, MIR4690, PPP1R2, AL390066.1, ENSG00000231770, EIF4A3, IFT57, RPS6KA6, BRI3, PRR16, DIO2,
TEDC1, EFL1, CLIC1, TPD52L1, CFAP418, ARHGDIA, SPTLC1, KIF7, GLS, ACOT8, INO80B, AC016405.2, ETFDH, DRC8, TRIP6, ZBED1, CEP57, CLP1, ZNF184, CRELD1, AC012358.3, QTRT2, TMEM200B, MATN1-AS1, C18orf54,
SLC71A2, KCNJ11, SLC7A2, RAP2C, MRPL48, ENSG00000260443, CRABP1, ENSG00000269859, RNF103-CHMP3, GTF2IRD1, RPS29, MAPK14, STAG1-DT, ZNF252P, SELENOI, NUS1, ATF5, SAT1-DT, RANBP1, KDM6A, ENSG00000283352, LOC107985101, PRMT3, GNG12-AS1, NADK2,
FAM86JP, TXLNB, SLC25A19, UBXN2A, GM2A, DNLZ, KHDRBS3, ZFC3H1, CAPN12, ENSG00000257433, RBM45, AC051619.6, ACAP2, AC079305.1, FAM76B, LPGAT1-AS1, TAX1BP1, NOVA1, TBCK, ZNF570, DYNC1H1, ULK1, SMIM26, LINC01843, SYNGAP1,
PLXNA4, RNU6-798P, LHX6, ENSG00000229498, YPEL5, CGN, TTF1, LIPC-AS1, PCED1A, TBC1D2B, HS2ST1, IQGAP3, GALNT2, SERF2, FMNL3, ENSG00000231711, UBE2Q2, TEX44, AC125257.1, AP001267.4, GAS2, ENSG00000268230, ZNF641, ENSG00000269038, TTC31,
ENSG00000258704, FAM135B, COMMD7, MIR6775, ENSG00000258325, TMEM128, NAA50, CASTOR3P, CALHM2, CCDC86, POLR2J2, GLIPR1L2, GPR155, CA2, C19orf12, ARMC8, RBMS3-AS3, XRCC6, COG4, MIR4293, ENSG00000197912, CLUL1, SENP5, ENSG00000260537, TIAL1,
CWC25, CD274, ZNF747-DT, PLPBP, GNL3, ACSS2, SCG3, LOC101927609, ENSG00000279430, RPS10-NUDT3, MED1, ENSG00000279063, AMPD3, FASTK, COPB2-DT, ENSG00000226856, ZNF670-ZNF695, MIR5695, SHANK2, MRPS34, SURF2, KIF20B, ZKSCAN8, ZC3H18, SLC7A5,
VTI1A, ZNF354B, SLC25A5, UBE3D, LOC124904613, MIR4783, IL4I1, ENSG00000244255, PDK1, ENSG00000243280, RAC2, ENSG00000280163, TOR1AIP1, KPNA3, PRKCQ, GNAT2, SUSD1, FRMD8, OTUD6B, TBC1D32, ATP6V0D1, ACSF2, EXOSC8, IER2, PXMP2,
GTPBP1, ROPN1L, EIF4ENIF1, ZFTA, NRBF2, ZNF470-DT, ENSG00000239911, TTC23L, CORO1C, NTM, CD2AP, ATP9B, RUFY3, SESN1, YJU2, ENSG00000228236, ENSG00000205622, DGCR6L, CADM4, CENPS-CORT, ENSG00000228616, GAREM1, ATP5PO, MYL11, NMT2,
ADAM29, DNAL1, ELAVL3, CHKA, LINC02142, ENSG00000263917, SLC12A4, DDX11L5, KY, TUBD1, AC133550.3, INTS15, PARD6A, GPC5, WWP2, SH2D3A, AP3S2, CBLB, FSTL4, ENSG00000279602, DNTTIP2, ZNF280B, PRAME, EML3, LENG8-AS1,
SLC35A5, CA11, CD59, TMEM106B, PAH, MALAT1, USP2-AS1, NUDT16L2P, RBM47, VAT1L, FBXO48, SEMA4B, FYCO1, ENSG00000224680, ENSG00000250362, ENSG00000176700, BCL7A, H3C6, CDK6, UBAP2, CCNO-DT, MAIP1, PARPBP, NEGR1, SNRNP27,
DCAF16, DENND1B, SLC17A7, ATP2B4, BLOC1S5, COX6C, F8, EPS15, ENSG00000273155, ENSG00000282870, TCF25, ZNF569, TLE6, TBC1D16, MMP2, FANCA, KCNH2, RBM41, ZNF3, DARS1, LINC01970, ORC4, OGFOD2, VWA3B, MRPL40,
MIR34C, IPO11, FMN1, ENSG00000223749, EXOC2, GKAP1, DMAP1, BRMS1, ARID2, PPP1R15B, CAMTA1, PRSS30P, NQO2, MKS1, STT3A-AS1, LNCOC1, MIR3178, CPT1B, NDFIP2-AS1, ZNF620, PAX2, PSMA3-AS1, COASY, CES4A, RGMB-AS1,
TEX9, KAZN, GPSM1, TPST1, ENSG00000260778, ENSG00000279809, NBEAL2, HBQ1, LOC105370777, ZHX1, MNMIP1, ENSG00000253669, AC008543.5, PSMA2, ENSG00000233871, AARS1, SNORA50C, PREB, SLC39A9, RNU7-70P, AKAP5, DSCC1, WAPL-DT, CNKSR3, LINC03235,
ST20, CD302, C21orf58, ENSG00000272679, ZNF653, MRPS12, EPHA2, LOC107984195, RRN3, DNAAF11, TET3, ERLIN2, C8orf34, CNEP1R1, BX284668.6, ENSG00000275130, ANXA2R, AKAP19, AP5Z1, ENSG00000170919, UBXN11, ENSG00000250448, ITPA, PARAIL, PHACTR2,
ENSG00000273154, BEND3, LOC124905134, TAT-AS1, HYPK, PLD3, INTS7, MARK4, H2BC8, MAPK9-DT, JADE1, SASH1, FNDC10, SLFN12L, AL138760.1, H3-4, ECEL1P2, ENSG00000267228, ENSG00000253477, DEAF1, EMSY, NEMP2, POLR2I, LINC00410, PSMD5,
KBTBD2, ENSG00000282827, DUSP28, ENSG00000230477, TUBGCP5, HACD1, PALM2AKAP2, SEC31B, ALDH1L2, CSPG5, LONRF3, ENSG00000215878, TMED7-TICAM2, SPEF2, ENSG00000260889, ENSG00000260213, SKAP1, THAP6, MACROH2A2, ARF3, FBXO44, MRPL57, PLEKHG4, CCDC106, HOTAIRM1,
PDE4DIPP6, ENSG00000233918, CCDC169, DANCR, EPB41L4B, ENSG00000258677, USP49, DUS3L, ENSG00000280277, AATF, TMEM62, ABHD3, C9orf47, CALB1, CYB5R4, H1-9P, AC244453.2, JMJD4, CNOT2, LRRC49, ENSG00000276680, ARID5B, PPM1D, ANKRD1, SUMO3,
SLCO4A1, TYRO3, ENSG00000163156, SEPTIN7P6, BAD, TSLIG2, ENSG00000159712, ENSG00000279725, SPX, SACK1B, SLC23A2, SNHG10, RTEL1-TNFRSF6B, ANKRD52, CYSTM1, S100P, EIF2B1, ZBTB20-AS4, SLC35A1, ENSG00000141858, ZNF605, MYO7A, ZCCHC8, APPBP2, INO80E,
SCRN3, ASNSD1, CEP95, ENSG00000279747, ZNF713, ENSG00000232504, MGMT, AL596094.1, NEBL, NARS2, PKD1L2, LOC124907890, AC067750.1, ENSG00000228703, RNF181, NDC80, GRAMD2B, IFT38, PLCB3, CSDE1, ANXA2R-AS1, AIDA, NDUFC2-KCTD14, CFAP53, NINJ2,
LRRD1, MRPL17, SMYD4, LSG1, NLRP14, POM121, CASK, ENSG00000226767, FXYD7, LMNB1, EIF6, TXNRD3, FGF11, CD8A, ENSA, GPR137, CD58, DPEP2NB, EXD2, GTF2IRD2, VPS25, MAPKBP1, ENSG00000260165, G6PC3, SSR1P2,
NNMT, GPS1, ENSG00000259784, VRK1, RNF157, TMEM140, PNPT1, MRPS33, AC010198.1, MPHOSPH8, ATP2A1, SEMA3A, ZNF585A, FBLN1, PLAGL1, TSN, TP53, CDS1, MSANTD1, NCAPG2, GIGYF2, NCAPG, XPO1, ROBO4, EIF3M,
MIR130AHG, LTV1, DEXI, LTAP1, RPS13P4, BNIP2, ERC1, AL356488.2, ENSG00000243766, AL132711.1, ZNF772, NHLRC1, ROR2, SPC24, AC006299.1, C17orf100, DBI, ELMO2, ZNF836, ALG13, CRMP1, AC005920.1, ORMDL3, SYT8, ALDOA,
SLC38A6, MIR3922, AC025437.3, KIF13B, PYCR3, VIRMA-DT, ENSG00000111671, GPR107, TAP2, ENSG00000249266, SNORD13, PGAM5, ZMYM3, SCAND3, SOBP, NTRAS, ENSG00000228750, DDHD1-DT, RSPH10B, MAPDA, SELENOH, C5orf34, ENSG00000226976, AC104123.1, ZBP1,
MAP3K11, ENSG00000253549, IDH3B, IFTAP, ENSG00000231566, XPA, TBC1D5, TRIP10, TNFRSF10A, MRPS25, DAB2IP, SHISA6, MIR548Z, MIR4999, CTIF, PTPRB, CRIM1-DT, AC068473.5, PAM, ZC2HC1C, NSUN4, IGFLR1, ASGR1, SHISA5, AC068389.2,
LRRC42, NBPF26, ASH2L, CDK1, GAPVD1, AP000640.1, AC114401.1, ENSG00000159216, AC005609.2, IPO7, RN7SKP11, ELOA, AC018553.2, DDI2, ZNF816-ZNF321P, KDELR2, FABP6, TMEM147-AS1, SEPTIN9, ALDH5A1, HIBADH, AIMP2, GRK5, NDUFB7, ADGRB2,
EEF1A1, MACROH2A1, ENSG00000258311, CCDC43, OSTC, FNBP4, SNORA13, LINC02762, SGK3, PAK1, SETD3, EEF2, ZNF543, STX16-NPEPL1, LINC02202, URM1, LZTS2, ENSG00000281937, TEKT1, ATXN1, AC019349.1, BICC1, LINC01152, MAGOH-DT, NAPB,
SRGAP3, FAF2, CPB2-AS1, TTC12, FAM90A1, ADORA1, SPATA17, FRMD4B, DGAT2, PADI1, CASP7, PLEKHG3, AC245014.1, GRB2, RLF, DESI2, MIR762HG, CKS2, RBBP6, RPL32, ZNF606-AS1, ENSG00000246323, PPIL3, DAW1, ENSG00000267750,
THAP3, ENSG00000230385, AAMP, LIG4, ZSCAN21, MRPS31P5, PFDN1, AC017104.3, MICA, HIGD1AP13, PDIA4, ZNF865, STT3B, BTAF1, ENSG00000283590, AMIGO1, TOX4, FBXO38, BUB1B, Z93930.3, SQLE-DT, ENSG00000223935, ENSG00000269961, TMBIM4, ABCF1,
PDE6D, EEF1DP1, POLDIP3, ZNF432, ZCCHC2, FDPS, ENSG00000257924, LHFPL5, TIPE1, ZNF25, LIMA1, MCM8-AS1, AL359711.2, RNU6-263P, SAE1, ABL1, AL034376.2, SPATA33, IKBKE, ENSG00000272853, MRPL51, CILK1, CFAP20DC, LINC00339, C2orf42,
FLNA, UBE2Q2P1, TSEN2, ACO2, AKAP1-DT, ARGLU1, MAP3K5, LPCAT3, TTC23, PRRC2A, CASP2, LINC02863, ZNF577, H2AZ2, ENSG00000186854, AC040914.1, RETREG1, PHF12, IBA57-DT, COL9A2, PPP2R3B, LINC02684, DPH6-DT, SRSF7, WWP1,
ATG4C, MRPL3, CYB561D1, GFAP, ETFBKMT, RNU6-2, AP006621.1, SNAPC5, NONO, MIR1244-2, MSC-AS1, HNMT, PHF2, IFT54, EFNA1, PEX14, CASC3, DDX47, NR6A1, RN7SL2, RBM14, TSNAXIP1, NHLRC2, BEX3, CAMKK2
